dystonia 28, childhood-onset
Homo sapiens, Alliance of Genome Resources disease annotations

A dystonia characterized by onset of progressive dystonia in the first decade of life resulting in gait upper limbs, neck, and orofacial region difficulties, elongated face with bulbous nose, some have abnormal eye movements and potential delayed motor and/or cognitive development with mild intellectual disability that has material basis in heterozygous mutation in the KMT2B gene on chromosome 19p13.

Identifier: DOID:0060936
Synonyms: DYT28
Parent terms: is a autosomal dominant disease; is a dystonia
Evidence codes: IAGP association of genotype and phenotype

Associated genes (1):
- KMT2B (lysine methyltransferase 2B): implicated, IAGP
